# negative regulation of glycolytic process

Organism: Xenopus tropicalis
Source: Gene Ontology annotations
Aspect: biological process
Evidence codes: IBA biological aspect of ancestor

Any process that stops, prevents, or reduces the frequency, rate or extent of glycolysis.

Genes annotated directly (1):
- tigar (TP53 induced glycolysis regulatory phosphatase): involved in, IBA

Identifier: GO:0045820
Synonyms: down regulation of glycolysis; down-regulation of glycolysis; downregulation of glycolysis
Parent terms: is a regulation of glycolytic process; is a negative regulation of purine nucleotide catabolic process; is a negative regulation of carbohydrate metabolic process; is a negative regulation of ATP metabolic process
Regulates: negatively regulates glycolytic process
